Organism: Homo sapiens
Source: Harmonizome dataset DGIdb Drug Targets 2026
Set type: drug
Association: protein-drug associations by data aggregation and curation
Measurement: association by data aggregation

Genes (7):
PRKDC PIK3C3 PIK3CD PIK3CB MTOR PIK3CG PIK3CA

Set: COMPOUND 82 [PMID: 21332118]
Link: https://dgidb.org/results?searchType=drug&searchTerms=COMPOUND 82 [PMID: 21332118]
